Organism: Xenopus tropicalis
Source: Gene Ontology annotations
Aspect: biological process
Evidence codes: IBA biological aspect of ancestor; IEA electronic annotation

Genes annotated directly (2):
- LOC105947414 (adapter protein CIKS): acts upstream of or within, IEA
- traf3ip3 (TRAF3 interacting protein 3): acts upstream of or within, IEA

Genes annotated directly: involved in, IBA (5):
il17ra, il17rc, il17rd, il17re, il17rel

GO term: interleukin-17-mediated signaling pathway
The series of molecular signals initiated by interleukin-17 binding to its receptor on the surface of a target cell, and ending with the regulation of a downstream cellular process, e.g. transcription.
Identifier: GO:0097400
Synonyms: IL-17-mediated signaling pathway; IL-17-mediated signalling pathway; interleukin-17-mediated signalling pathway
Parent terms: is a cytokine-mediated signaling pathway; part of cellular response to interleukin-17
